microRNA set: GO0016907 g protein coupled acetylcholine receptor activity
Species: Homo sapiens
Database: miEAA, miRWalk GO mature

microRNAs (3):
- hsa-miR-107
- hsa-miR-296-3p
- hsa-miR-335-5p
